GO term: negative regulation of mitotic cell cycle phase transition
Species: Schizosaccharomyces pombe
Database: Gene Ontology annotations
Description: Any process that stops, prevents or reduces the frequency, rate or extent of mitotic cell cycle phase transition.
Identifier: GO:1901991
Synonyms: down regulation of mitotic cell cycle phase transition; down-regulation of mitotic cell cycle phase transition; downregulation of mitotic cell cycle phase transition
Parent terms: is a negative regulation of mitotic cell cycle; is a negative regulation of cell cycle phase transition; is a regulation of mitotic cell cycle phase transition
Regulates: negatively regulates mitotic cell cycle phase transition
Child terms with annotated genes: negative regulation of exit from mitosis (2); negative regulation of G2/M transition of mitotic cell cycle (46); mitotic cell size control checkpoint signaling (11); negative regulation of mitotic metaphase/anaphase transition (13); negative regulation of G1/S transition of mitotic cell cycle (11)
Aspect: biological process
Evidence codes: IEA electronic annotation

Genes annotated directly (2):
- dma1 (mitotic spindle checkpoint ubiquitin ligase Dma1): involved in, IEA
- par1 (serine/threonine protein phosphatase PP2A regulatory subunit B-56 Par1): involved in, IEA

Further genes annotated to more specific terms (69):
arf6, ark1, ase1, bub1, bub3, byr4, cdc2, cdc25, cdr1, cdr2, cds1, chk1, cig2, clp1, cmk1, cmk2, crb2, ctp1, cut12, dfp1, gcn1, gcn2, hhp2, hsk1, hta1,
hta2, hus1, lkh1, mad1, mad2, mad3, mcs4, mdb1, mik1, mph1, mpr1, mrc1, mre11, mus81, nbs1, nif1, pab1, pas1, pom1, ppa2, rad1, rad17, rad24, rad25, rad3,
rad4, rad9, rfc2, rum1, sck2, set9, sid2, skp1, slp1, spc7, SPOM_SPAC6B12.13, srk1, srw1, sty1, tor1, tor2, tsc1, tsc2, wee1
